Organism: Homo sapiens
Source: Probes & Drugs

Targets (9):
- BLM (BLM RecQ like helicase): biochemical pActivity 8.6
- GRIN1 (glutamate ionotropic receptor NMDA type subunit 1): positive allosteric modulator; drug target
- GRIN2A (glutamate ionotropic receptor NMDA type subunit 2A): positive allosteric modulator; drug target
- GRIN2B (glutamate ionotropic receptor NMDA type subunit 2B): positive allosteric modulator; drug target
- GRIN2C (glutamate ionotropic receptor NMDA type subunit 2C): positive allosteric modulator; drug target
- GRIN2D (glutamate ionotropic receptor NMDA type subunit 2D): positive allosteric modulator; drug target
- GRIN3A (glutamate ionotropic receptor NMDA type subunit 3A): positive allosteric modulator; drug target
- GRIN3B (glutamate ionotropic receptor NMDA type subunit 3B): positive allosteric modulator; drug target
- LMNA (lamin A/C): biochemical pActivity 8.96

Compound: NEBOGLAMINE
